Organism: Caenorhabditis elegans
Source: WormEnrichr library Coexpression Predicted GO Molecular Function 2018
Set type: genes predicted for the term from their co-expression with genes already linked to it

Genes (176):
trak-1, eelo-2, gldc-1, Y16B4A.2, cest-1.2, nduf-9, acox-1.6, elo-3, inx-16, B0395.3, pcp-2, amt-4, anmt-2, kmo-1, slc-36.2, fce-1, zipt-2.1, ctsa-1.1, asp-3, Y32F6B.1, ctsa-2, alh-9, alh-3, exc-15, asp-2,
alh-11, Y70G10A.3, abt-4, gba-4, C26B9.5, tps-2, asp-4, ugt-17, sma-10, gon-2, vha-16, glna-1, csq-1, gly-5, haf-4, zipt-13, asm-2, tpi-1, prdh-1, F35C8.5, K07E3.4, tba-4, him-4, cyp-33C9, cpr-4,
nas-37, Y32F6A.4, ugt-21, fshr-1, fat-2, azin-1, cept-1, mct-4, C04E12.4, cyp-34A8, ges-1, pck-2, kat-1, F09E5.3, gly-8, pcp-4, alh-1, alh-6, sdha-1, spl-1, vha-5, cpna-1, itr-1, hmit-1.3, haao-1,
kdin-1, fut-1, dhs-3, glt-1, spl-3, nep-2, cest-2.2, men-1, ugt-12, C18B2.5, ctl-2, kcc-2, pcp-1, klp-4, oatr-1, cpr-5, B0303.11, hrg-7, C31H5.6, pgp-11, hpd-1, pgp-3, cah-4, eppl-1, C14H10.3,
bli-3, gob-1, nkb-3, ads-1, elo-2, F56F10.1, pmt-2, ech-7, elo-6, lipl-5, nhx-2, fat-4, gsnl-1, Y7A5A.1, acl-7, ugt-58, Y47G6A.5, daf-22, tdo-2, alh-12, vha-11, ctsa-3.1, gba-1, asb-2, ivd-1,
inx-15, R07E3.1, gta-1, lev-11, pcp-3, gsy-1, pmt-1, haf-9, dhcr-24, pbo-4, dpyd-1, best-14, rhr-1, apy-1, ipgm-1, bcat-1, elo-5, tnt-2, mrp-3, mct-3, C38H2.2, mrp-1, alh-8, F32H5.1, anmt-3,
gst-36, fard-1, got-1.2, klo-1, acox-1.4, T16G12.1, abhd-3.2, asg-2, gcst-1, upb-1, aco-2, nuo-5, gcp-2.1, ugt-6, ech-5, AC3.5, asp-5, K12H4.7, kcc-1, C45E5.1, vha-6, nhx-8, fat-6, K02F3.2, cpz-2,
mdh-1

Gene list: aldehyde dehydrogenase (NAD) activity (GO:0004029)
